Organism: Caenorhabditis elegans
Source: WormEnrichr library Anatomic Associations WormBase 2018
Set type: genes associated with an anatomical structure

Genes (13):
- cdh-10 (Cadherin domain-containing protein)
- cyp-33E2 (CYtochrome P450 family)
- eat-5 (Innexin eat-5)
- glna-1 (glutaminase)
- ilys-1 (lysozyme)
- ilys-3 (Invertebrate-type lysozyme 3)
- inx-10 (Innexin;Innexin-10)
- inx-6 (Innexin-6)
- lam-3 (Laminin subunit alpha lam-3)
- nas-6 (Metalloendopeptidase;Zinc metalloproteinase nas-6)
- ooc-5 (Torsin-like protein)
- pax-1 (Paired box protein 1 homolog)
- smf-2 (NRAMP-like transporter smf-2)

Gene set: mc2(WBbt:0003708)
